Organism: Candidozyma auris
Source: Gene Ontology annotations
Aspect: molecular function
Evidence codes: IEA electronic annotation; IMP mutant phenotype

Genes annotated directly (3):
- CJI97_002094: enables, IEA
- PDE1: enables, IMP PMID:37671881
- PDE2: enables, IMP PMID:37671881

GO term: 3',5'-cyclic-AMP phosphodiesterase activity
Catalysis of the reaction: 3',5'-cyclic AMP + H2O = AMP + H+.
Identifier: GO:0004115
Synonyms: 3',5' cAMP-specific phosphodiesterase activity; 3',5'-cAMP-specific phosphodiesterase activity; 3',5'-cyclic-AMP-specific phosphodiesterase activity; adenosine 3',5'-cyclophosphate-specific phosphodiesterase activity; cAMP-specific phosphodiesterase activity; cyclic AMP-specific phosphodiesterase activity
Parent terms: is a 3',5'-cyclic-nucleotide phosphodiesterase activity
